Organism: Rattus norvegicus
Source: Rat Genome Database disease ontology annotations
Evidence codes: ISO sequence orthology

Genes annotated directly (1):
- Shoc1 (shortage in chiasmata 1): ISO from OMIM; ISO from ClinVar PMID:25741868

Disease: spermatogenic failure 75
A spermatogenic failure characterized by nonobstructive azoospermia resulting from maturation arrest at the spermatocyte stage that has material basis in homozygous or compound heterozygous mutation in the SHOC1 gene on chromosome 9q31.3.
Identifier: DOID:0070574
Synonyms: SHOC1-RELATED CONDITION; SPGF75
Parent terms: is a autosomal recessive disease; is a spermatogenic failure
